regulation of cilium assembly
Homo sapiens, Harmonizome dataset GO Biological Process Annotations 2025

Any process that modulates the frequency, rate or extent of cilium assembly. (Gene Ontology, GO_1902017)

Link: http://amigo.geneontology.org/amigo/term/GO:1902017
Set type: biological process
Association: gene-biological process associations from curated gene annotations
Measurement: association by literature curation

Genes (84):
- CDKL1 (cyclin dependent kinase like 1)
- EVI5 (ecotropic viral integration site 5)
- DCDC2 (doublecortin domain containing 2)
- YAP1 (Yes1 associated transcriptional regulator)
- SAXO1 (stabilizer of axonemal microtubules 1)
- PPP1R35 (protein phosphatase 1 regulatory subunit 35)
- LIMK2 (LIM domain kinase 2)
- ARHGAP35 (Rho GTPase activating protein 35)
- KCTD17 (potassium channel tetramerization domain containing 17)
- TBC1D24 (TBC1 domain family member 24)
- TBC1D19 (TBC1 domain family member 19)
- CCP110 (centriolar coiled-coil protein 110)
- LPAR1 (lysophosphatidic acid receptor 1)
- KIF24 (kinesin family member 24)
- CEP97 (centrosomal protein 97)
- SDCCAG8 (SHH signaling and ciliogenesis regulator SDCCAG8)
- TBC1D5 (TBC1 domain family member 5)
- BBS4 (Bardet-Biedl syndrome 4)
- TBC1D21 (TBC1 domain family member 21)
- SGSM3 (small G protein signaling modulator 3)
- RABGAP1 (RAB GTPase activating protein 1)
- AKT1 (AKT serine/threonine kinase 1)
- RAB11FIP3 (RAB11 family interacting protein 3)
- IFT20 (intraflagellar transport 20)
- FUZ (fuzzy planar cell polarity protein)
- TBC1D9B (TBC1 domain family member 9B)
- TBC1D3I (TBC1 domain family member 3I)
- MPHOSPH9 (M-phase phosphoprotein 9)
- CYLD (CYLD lysine 63 deubiquitinase)
- WDR44 (WD repeat domain 44)
- MARK4 (microtubule affinity regulating kinase 4)
- TBC1D10C (TBC1 domain family member 10C)
- CROCC (ciliary rootlet coiled-coil, rootletin)
- INTU (inturned planar cell polarity protein)
- CDKL5 (cyclin dependent kinase like 5)
- RABEP2 (rabaptin, RAB GTPase binding effector protein 2)
- MARCHF7 (membrane associated ring-CH-type finger 7)
- EVI5L (ecotropic viral integration site 5 like)
- ARF4 (ARF GTPase 4)
- RAB3IP (RAB3A interacting protein)
- ATG3 (autophagy related 3)
- CEP120 (centrosomal protein 120)
- DYNLT2B (dynein light chain Tctex-type 2B)
- ODF2L (outer dense fiber of sperm tails 2 like)
- IFT88 (intraflagellar transport 88)
- TAPT1 (transmembrane anterior posterior transformation 1)
- ENTR1 (endosome associated trafficking regulator 1)
- TBC1D14 (TBC1 domain family member 14)
- GDI2 (GDP dissociation inhibitor 2)
- SLC6A4 (solute carrier family 6 member 4)
- TBC1D7 (TBC1 domain family member 7)
- WDPCP (WD repeat containing planar cell polarity effector)
- TBC1D8 (TBC1 domain family member 8)
- TBC1D22B (TBC1 domain family member 22B)
- TBC1D2 (TBC1 domain family member 2)
- TRIM32 (tripartite motif containing 32)
- TBC1D13 (TBC1 domain family member 13)
- TBC1D2B (TBC1 domain family member 2B)
- TCHP (trichoplein keratin filament binding)
- TBC1D1 (TBC1 domain family member 1)
- TBC1D15 (TBC1 domain family member 15)
- TBC1D22A (TBC1 domain family member 22A)
- ATG5 (autophagy related 5)
- LIMA1 (LIM domain and actin binding 1)
- GSK3B (glycogen synthase kinase 3 beta)
- TBC1D10A (TBC1 domain family member 10A)
- LUZP1 (leucine zipper protein 1)
- ODAD3 (outer dynein arm docking complex subunit 3)
- MAPK15 (mitogen-activated protein kinase 15)
- TESK1 (testis associated actin remodelling kinase 1)
- MCIDAS (multiciliate differentiation and DNA synthesis associated cell cycle protein)
- CCDC88A (coiled-coil and HOOK domain protein 88A)
- TBC1D17 (TBC1 domain family member 17)
- ASAP1 (ArfGAP with SH3 domain, ankyrin repeat and PH domain 1)
- TBC1D20 (TBC1 domain family member 20)
- USP6NL (USP6 N-terminal like)
- TBC1D16 (TBC1 domain family member 16)
- TBC1D10B (TBC1 domain family member 10B)
- RAB11A (RAB11A, member RAS oncogene family)
- CDK10 (cyclin dependent kinase 10)
- TBC1D30 (TBC1 domain family member 30)
- DYNC2LI1 (dynein cytoplasmic 2 light intermediate chain 1)
- IFT140 (intraflagellar transport 140)
- ODF2 (outer dense fiber of sperm tails 2)
